Organism: Candida albicans SC5314
Source: Gene Ontology annotations
Aspect: biological process
Evidence codes: IEA electronic annotation; IGI genetic interaction

Genes annotated directly (1):
- SEC18 (AAA family ATPase): acts upstream of or within, IGI with SGD:S000000284 PMID:8212895

Genes annotated directly: acts upstream of or within, IEA (5):
- CAALFM_C202870WA (TRAPP complex core subunit)
- CAALFM_C405790WA (transport protein particle complex II subunit)
- CAALFM_C504150CA (uncharacterized protein)
- SEC14 (phosphatidylinositol/phosphatidylcholine transfer protein)
- TRS33 (Trs33p)

Further genes annotated to more specific terms (117):
AGE2, AGE3, APL4, APL5, APM1, APM4, APS3, ARL3, BET2, BET4, BET5, BUD7, CAALFM_C100660CA, CAALFM_C102160WA, CAALFM_C102410CA, CAALFM_C102510WA, CAALFM_C105320CA, CAALFM_C108340CA, CAALFM_C108730WA, CAALFM_C109750WA, CAALFM_C111600WA, CAALFM_C112530CA, CAALFM_C200490WA, CAALFM_C202000WA, CAALFM_C202410WA,
CAALFM_C202800WA, CAALFM_C203410WA, CAALFM_C203800CA, CAALFM_C205290CA, CAALFM_C205800CA, CAALFM_C205850CA, CAALFM_C206620WA, CAALFM_C207810WA, CAALFM_C209680WA, CAALFM_C301720CA, CAALFM_C302080WA, CAALFM_C304780CA, CAALFM_C307130WA, CAALFM_C307350WA, CAALFM_C400410WA, CAALFM_C406810CA, CAALFM_C500080CA, CAALFM_C503140CA, CAALFM_C600430CA, CAALFM_C602680WA, CAALFM_C701660CA, CAALFM_C701740CA, CAALFM_C703800WA, CAALFM_CR03600CA, CAALFM_CR05700CA,
CAALFM_CR06520CA, CAALFM_CR07470WA, CAALFM_CR10390WA, CHC1, CHS5, CHS6, CHS7, CSH3, DNF3, DOP1, DRS2, EMP24, EMP46, ENT3, ERD1, ERP5, ERV25, ERV46, EXO84, GEA2, GGA2, GLO3, GYP8, NEO1, PEP1,
PEP12, PGA63, PIKA, PIKALPHA, RCY1, RET2, RGD1, SAR1, SEC10, SEC12, SEC13, SEC15, SEC20, SEC21, SEC22, SEC23, SEC24, SEC26, SEC27, SEC3, SEC34, SEC4, SEC5, SEC7, SEC8,
SFH5, SFT1, SRO77, SYS1, TCA17, TIP1, TIP20, TRS20, UFE1, USO1, VAM3, VPS52, VPS54, VTI1, YKT6, YPT1, YPT53

GO term: Golgi vesicle transport
The directed movement of substances into, out of or within the Golgi apparatus, mediated by vesicles.
Identifier: GO:0048193
Parent terms: is a vesicle-mediated transport
Child terms with annotated genes: endoplasmic reticulum to Golgi vesicle-mediated transport (58); retrograde vesicle-mediated transport, Golgi to endoplasmic reticulum (23); intra-Golgi vesicle-mediated transport (23); post-Golgi vesicle-mediated transport (42); early endosome to Golgi transport (1); late endosome to Golgi transport (1); COPI-coated vesicle budding (2); Golgi vesicle budding (3); vesicle fusion with Golgi apparatus (4)
